Organism: Rattus norvegicus
Source: miEAA, GO Annotations mature

microRNAs (2):
rno-miR-17-5p, rno-miR-27b-3p

microRNA set: positive regulation of pulmonary blood vessel remodeling (GO:1905111)
